Organism: Mus musculus
Source: Enrichr library MGI Mammalian Phenotype Level 4 2024
Set type: genes associated with a phenotype
Resource: http://www.informatics.jax.org/

Genes (325):
Abca1, Ache, Ackr3, Actg1, Acvrl1, Adam19, Adgra2, Adipoq, Adm, Aip, Aloxe3, Amot, Ap1m1, Apbb2, Apob, Arf6, Arhgap28, Arhgap31, Arid1a, Arid2, Arid3a, Ate1, Atp7a, Aurkb, Birc6,
BIRC8, Bloc1s2, Bltp1, Bmp10, Braf, Brap, Brd2, C1galt1, C1galt1c1, Cacna1s, Capns1, Cars2, Cbfb, Cc2d2a, Ccdc186, Ccn1, Cd2bp2, Cdk5rap3, Cdon, Cep97, Cflar, Cgn, Chd2, Chd7, Chrd,
Chrnb1, Clec1b, Cnnm2, Col1a1, Col1a2, Col27a1, Col4a2, Commd9, Crk, Csnk2a1, Cul7, Cwc22, Ddx3x, Des, Diaph2, Dis3l2, Dlg5, Dll1, Dlx3, Dnm1, Dnmt3b, Dzip1l, E2f4, Ecscr, Efemp2,
Eif4h, Elp2, Eng, Enkur, Ep300, Epas1, Erbb2, Esrp1, F13a1, F2, F2r, F3, F5, F9, Fbln1, Fbn1, Fbxl5, Fermt3, Fes, Fgg, Fgl2, Flna, Flrt2, Flvcr1, Fn1,
Fos, Foxm1, Foxp1, Fras1, Frem2, Fubp1, Fuz, Fzd4, Fzd5, G6pdx, Gab1, Gabpa, Gata3, Gata4, Gfi1b, Gli3, Glmn, Glrb, Gna13, Got2, Gpr4, Grb2, Grip1, GULOP, Hhat,
Hif1a, Hmg20a, Hmox1, Hspg2, Hydin, Ift122, Ift172, Ift46, Invs, Itga2b, Itga7, Itgav, Itgb1, Itgb3, Jag1, Jarid2, Jun, Kat2a, Kat6a, Kcnj13, Kdm3b, KIAA0586, Kidins220, Kif1b, Kl,
Klf2, Kmt2a, Krt14, Lama4, Lats2, Lox, Lpar1, Lpar4, Lrp1, Lrp5, Lsr, Map3k7, Mapk7, Mb, Mbd4, Mbd6, Mecom, Mecr, Meis1, Meis2, Memo1, Men1, Mgrn1, Mllt10, Mgat1,
Mrtfb, Mttp, Myb, Mybphl, Mycn, Myh10, Myo10, Nalcn, Nedd4, Nek8, Nf1, Ngfr, Nmnat2, Notch2, Nprl3, Nr2f2, Nsdhl, Opa1, Osr1, Ovol2, Parva, Pcbp2, Pccb, Pcnt, Pcsk5,
Pdgfb, Pdgfra, Pdgfrb, Pfdn1, Pgp, Phgdh, Pik3ca, Pknox1, Plec, Plod1, Plpp3, Plvap, Pmm2, Ppp1r35, Prdm1, Pkd1, Pkd2, Pros1, Prrc2b, Psen1, Pskh1, Psmf1, Ptk2, Ptov1, Ptpn11,
Ptpn9, Pygo2, Rad17, Raf1, Rap1b, Rapgef1, Rasa3, Rasip1, Rbbp4, Rbm22, Rbm45, Rdh10, Reck, Rexo1, Rit1, Rnaseh2b, Robo2, Rock2, Rspo3, Runx1, S1pr1, Samd1, Scg5, Selp, Serpinc1,
Setd5, Sgpl1, Shb, Ski, Slc12a5, Slc13a4, Slc26a9, Slc31a1, Slitrk5, Slk, Smad5, Smarcd3, Smo, Snai2, Sos1, Sox18, Spi1, Sptbn1, Ss18, Stim1, Strn3, Stxbp1, Sufu, Syk, Szt2,
T, Tab1, Tax1bp1, Tbc1d32, Tbr1, Tbx20, Tbx4, Tctn1, Tdg, Tent5c, Tfpi, Tgfbr3, Thbs2, Tie1, Tiparp, Tmem131, TP53BP2, TP63, Trappc9, Treml1, Trim54, Trim71, Trp53, Ttn, Tuba1a,
Tulp3, Ube4b, Ubp1, Ubr2, Ufsp2, Ugp2, Vangl2, Vcan, Vegfa, Vezf1, Vps25, Vps36, Vps4b, Wasf2, Wnk1, Xpo1, Xpo5, Zc3h11a, Zc3h4, Zeb1, Zfand5, Zfp36l2, Zfpm2, ZNF234, Sp2

Gene list: Hemorrhage MP:0001914
